IBTK (Homo sapiens): relations recorded in curated interaction databases

IBTK interacts with AGBL1 (BioGRID) [PMID 29395067]; AKT1 (BioGRID) [PMID 18596081]; B9D2 (IntAct/BioGRID) [PMID 26638075]; BCOR (BioGRID) [PMID 26687479]; BICD2 (BioGRID) [PMID 28718761]; BTK (IntAct/BioGRID/HPRD) [PMID 11577348, 18596081, 21482705]; CAND1 (BioGRID) [PMID 25882842]; CAPRIN1 (BioGRID) [PMID 29395067]; CD2BP2 (IntAct) [PMID 17353931]; CD81 (BioGRID) [PMID 23463506]; CENPJ (IntAct/BioGRID) [PMID 26638075]; CEP120 (IntAct/BioGRID) [PMID 26638075]; CEP128 (IntAct/BioGRID) [PMID 26638075]; CEP131 (BioGRID) [PMID 29395067]; CEP135 (IntAct/BioGRID) [PMID 26638075]; CEP44 (IntAct/BioGRID) [PMID 26638075]; CNOT1 (IntAct/BioGRID) [PMID 26496610]; COPS2 (BioGRID) [PMID 25882842]; COPS3 (BioGRID) [PMID 25882842]; COPS4 (BioGRID) [PMID 25882842]; CUL3 (IntAct/BioGRID) [PMID 21145461, 25882842, 28514442, 29395067, 29695787, 33130828 and 4 more]; DCAF4 (BioGRID) [PMID 37689310]; DCTN1 (BioGRID) [PMID 34079125]; DDX21 (IntAct/BioGRID) [PMID 26496610]; DDX3X (BioGRID) [PMID 29395067].
IBTK interacts with DHX30 (IntAct/BioGRID) [PMID 26496610]; DOT1L (IntAct/BioGRID) [PMID 26496610]; DPPA4 (BioGRID) [PMID 26687479]; DYNLT1 (BioGRID) [PMID 26638075]; ECPAS (BioGRID) [PMID 29395067]; EGLN3 (BioGRID) [PMID 26972000]; EIF3E (IntAct/BioGRID) [PMID 26496610]; EIF4A1 (IntAct/BioGRID) [PMID 26496610, 28514442, 29395067, 33961781, 35271311]; EIF4A2 (IntAct/BioGRID) [PMID 17353931, 29395067]; ESPL1 (IntAct/BioGRID) [PMID 26496610]; ESR2 (BioGRID) [PMID 29509190]; EZH2 (BioGRID) [PMID 27634302]; FAM120C (BioGRID) [PMID 29395067]; FAM193A (BioGRID) [PMID 29395067]; FKBP5 (BioGRID) [PMID 35271311]; FTSJ1 (IntAct/BioGRID) [PMID 26496610]; FXR2 (BioGRID) [PMID 29395067]; G3BP1 (BioGRID) [PMID 29395067]; GKAP1 (BioGRID) [PMID 29395067]; GSK3A (BioGRID) [PMID 36779422]; GSK3B (BioGRID) [PMID 35216159, 36779422]; HIF1AN (BioGRID) [PMID 26972000]; IGSF8 (BioGRID) [PMID 23463506]; ISG15 (BioGRID) [PMID 33024031]; ITK (BioGRID) [PMID 18596081].
IBTK interacts with KIF14 (BioGRID) [PMID 31586073]; LACTB (IntAct/BioGRID) [PMID 26496610]; LAMTOR3 (BioGRID) [PMID 21988832]; LARP4B (BioGRID) [PMID 29395067]; MAPRE3 (BioGRID) [PMID 34079125]; MFN2 (BioGRID) [PMID 32877691]; MIB1 (BioGRID) [PMID 31462741]; MOV10 (BioGRID) [PMID 29395067]; MSL1 (IntAct/BioGRID) [PMID 26496610]; NAA40 (BioGRID) [PMID 33916271]; NANOG (BioGRID) [PMID 26687479]; NAT10 (IntAct/BioGRID) [PMID 26496610]; NOP56 (IntAct/BioGRID) [PMID 26496610]; NUDCD2 (BioGRID) [PMID 29395067]; ODF2 (IntAct/BioGRID) [PMID 26638075]; PCGF1 (BioGRID) [PMID 26687479]; PCM1 (IntAct/BioGRID) [PMID 26638075]; PDCD4 (BioGRID) [PMID 25882842]; PLCG1 (BioGRID) [PMID 18596081]; POC1A (IntAct/BioGRID) [PMID 26638075]; POP7 (IntAct/BioGRID) [PMID 26496610, 29395067, 33961781]; POU5F1 (BioGRID) [PMID 26687479]; PPP1CA (IntAct/BioGRID) [PMID 22321011]; PRKCA (BioGRID) [PMID 21482705]; PRKCB (BioGRID) [PMID 21482705].
IBTK interacts with PRKCD (BioGRID) [PMID 21482705]; PRKCE (BioGRID) [PMID 21482705]; PRKCG (BioGRID) [PMID 21482705]; PRKD1 (BioGRID) [PMID 21482705]; PRSS55 (BioGRID) [PMID 26496610]; PTGES3 (BioGRID) [PMID 35271311]; RAF1 (BioGRID) [PMID 36244648]; RBX1 (BioGRID) [PMID 25882842]; RET (BioGRID) [PMID 26638075]; RFC1 (IntAct/BioGRID) [PMID 26496610]; RFC3 (IntAct/BioGRID) [PMID 26496610]; RFC4 (IntAct/BioGRID) [PMID 26496610]; RGS2 (IntAct/BioGRID) [PMID 17353931]; RPGRIP1 (IntAct/BioGRID) [PMID 26638075]; RPGRIP1L (IntAct/BioGRID) [PMID 26638075]; RPL10 (IntAct/BioGRID) [PMID 26496610]; RPL6 (IntAct/BioGRID) [PMID 26496610]; RPLP0 (IntAct/BioGRID) [PMID 26496610]; RPLP1 (IntAct/BioGRID) [PMID 26496610]; RPP25L (IntAct/BioGRID) [PMID 26496610, 29395067, 33961781]; RPS20 (BioGRID) [PMID 34079125]; RPS27 (IntAct/BioGRID) [PMID 26496610]; RPS3 (IntAct/BioGRID) [PMID 26496610]; RPS6KA2 (BioGRID) [PMID 31678930]; RPS8 (IntAct/BioGRID) [PMID 26496610].
IBTK interacts with RPS9 (IntAct/BioGRID) [PMID 26496610]; SERBP1 (BioGRID) [PMID 34079125]; SMG6 (BioGRID) [PMID 29395067]; SNRPN (IntAct) [PMID 17353931]; SRP72 (IntAct/BioGRID) [PMID 26496610]; STAU1 (BioGRID) [PMID 29395067, 36232890]; SUZ12 (BioGRID) [PMID 27634302]; TCTE1 (IntAct) [PMID 26638075]; TDRD3 (BioGRID) [PMID 29395067]; TOP3B (BioGRID) [PMID 29395067, 34709727]; TRIM25 (BioGRID) [PMID 29117863]; TSR1 (IntAct/BioGRID) [PMID 26496610]; TTK (IntAct/BioGRID) [PMID 26496610]; UBA1 (BioGRID) [PMID 25882842]; UBC (BioGRID) [PMID 25882842]; USP10 (IntAct/BioGRID) [PMID 26496610]; WDR74 (IntAct/BioGRID) [PMID 26496610]; YTHDF3 (BioGRID) [PMID 29395067]; ZC3H7A (BioGRID) [PMID 29395067, 30995489]; ZC3HAV1 (BioGRID) [PMID 29395067].